heme metabolic process
Canis lupus familiaris, Gene Ontology annotations

The chemical reactions and pathways involving heme, any compound of iron complexed in a porphyrin (tetrapyrrole) ring.

Identifier: GO:0042168
Synonyms: haem metabolic process; haem metabolism; heme metabolism
Parent terms: is a porphyrin-containing compound metabolic process; is a pigment metabolic process
Child terms with annotated genes: heme biosynthetic process (15); heme oxidation (2); heme catabolic process (5)
Aspect: biological process
Evidence codes: IEA electronic annotation

Genes annotated directly (1):
- ABCB6 (ATP binding cassette subfamily B member 6): involved in, IEA

Further genes annotated to more specific terms (20):
- A0A8I3PHD0
- ABCB10 (ATP binding cassette subfamily B member 10)
- ABCC2 (ATP binding cassette subfamily C member 2)
- ALAD (aminolevulinate dehydratase)
- ALAS1 (5'-aminolevulinate synthase 1)
- ALAS2 (5'-aminolevulinate synthase 2)
- BLVRA (biliverdin reductase A)
- BLVRB (biliverdin reductase B)
- COX10 (cytochrome c oxidase assembly factor heme A:farnesyltransferase COX10)
- COX15 (cytochrome c oxidase assembly homolog COX15)
- CPOX (coproporphyrinogen oxidase)
- FECH (ferrochelatase)
- FLVCR1 (FLVCR choline and heme transporter 1)
- HMBS (hydroxymethylbilane synthase)
- HMOX1 (heme oxygenase 1)
- HMOX2 (heme oxygenase 2)
- PGRMC1 (progesterone receptor membrane component 1)
- PPOX (protoporphyrinogen oxidase)
- UROD (uroporphyrinogen decarboxylase)
- UROS (uroporphyrinogen III synthase)
